decreased embryo size
Rattus norvegicus, Rat Genome Database, Mammalian Phenotype annotations

smaller proportions of an embryo compared to littermates or other controls (sensu Mus: up to E14, or the completion of organogenesis)

Identifier: MP:0001698
Synonyms: reduced embryo size; small embryo
Parent terms: is a abnormal embryo size

Genes whose perturbation gives this phenotype (1):
- Depdc5 (DEP domain containing 5, GATOR1 subcomplex subunit): PMID:26873552
